Organism: Homo sapiens
Source: Enrichr library Rare Diseases GeneRIF ARCHS4 Predictions
Set type: genes associated with a disease
Resource: https://www.ncbi.nlm.nih.gov/gene/about-generif

Genes (200):
ABL1, COL16A1, GPRC5B, CTIF, TIMP2, DYNLL2, HIPK2, RAB5B, NISCH, NOMO2, MXRA7, SREBF2, LMTK3, SLC22A17, NACC2, NID1, SCAF1, PPP2R5B, TSPAN9, GPR107, NCDN, TNS1, PTPN23, ATP2A2, ZER1,
SLC25A23, NFIC, ARHGEF17, ZNF358, PHLDB1, UBE2H, TNPO2, PRKACA, CNTNAP1, DAG1, ATXN7L3, AGAP3, ZC3H7B, CD81, MAPRE3, RNF187, BMPR2, DNAJC5, PTPRM, HDLBP, CEP170B, ADGRB2, DVL3, PKD1, DLG4,
MAP1A, NFE2L1, DKK3, HUWE1, KIF1C, RERE, MINK1, RAB11FIP5, NOMO1, TAOK2, DYNC1LI2, NFIX, DYNC1H1, PLEKHM2, HCN2, KIF1A, LRP1, ANKRD52, KIF13A, ZBTB47, BCL2L2, SELENON, CSRP1, MFN2, NCS1,
AGAP1, ZCCHC24, PTPA, ARHGAP35, NDRG2, PPP3R1, PPFIA4, SNX33, MEGF8, PCDHGC3, RRBP1, GTF3C1, TLE5, KLC2, HNRNPUL2, SYT7, CADM4, PACS2, COBL, FAM168B, MLLT1, MPRIP, NRXN2, ZNF664, YWHAG,
RTN4, CIC, TEF, SORT1, HECTD4, CALM3, AFF4, NCOR2, LYNX1, PLEKHG5, ADD1, AC255361.1, TMEM184B, EPAS1, SBF1, SEZ6L2, ARHGEF25, AP3D1, INPPL1, FMNL2, GNB1, ZBTB4, PTMS, MTSS2, SPTAN1,
LAMB1, MAP4, ATRN, ASPNAT, ABCA2, TPPP, SYNPO, ARF3, CDK18, CLIP2, ADGRL1, TMEM63B, BRSK1, TRIO, SH3PXD2A, ATP9A, MAPK8IP1, GIT1, FBXO2, OGDH, PTPRS, EPB41L1, LAMB2, DAB2IP, MTCL2,
SKI, UPF1, DCTN1, BCAR1, PLXNA1, AP2B1, SLC12A4, CDC42BPB, LAMC1, RAP1GAP, THRA, PRRC2B, ATN1, ATP1A3, NLGN2, GDI1, RAPGEF5, SIN3B, COL18A1, SASH1, ACAP3, ARHGEF11, MAPK8IP3, GPC1, RUSC2,
RHOB, MTURN, APP, CLSTN3, TP53INP2, TEAD1, CHPF, NDST1, PLCG1, PIP5K1C, GABARAPL1, FAM168A, TBC1D9B, RP5-1187M17.10, DNAJB2, SPTBN1, OLFM2, CNOT12, TOM1L2, TNS2, SLC41A1, AHCYL1, OBSL1, ARHGEF12, PAFAH1B1

Set: Albright's hereditary osteodystrophy
